ETV4 (ETS variant transcription factor 4)
Homo sapiens, ChEA3 tissue library, muscle

Content: genes co-expressed with the factor in samples of this tissue

Co-expressed genes (300):
CCND3, NUP188, ORC1, DUSP6, RP11-424C20.2, RP11-134K13.2, ACTBP9, RP11-402P6.12, RP11-312J18.5, HJURP, APOBEC3B, CDCA8, CCT5P2, UBE2SP1, GPR3, RP11-760D2.10, DLX1, SNX18P14, RPSAP61, RP11-494M8.1, GAGE2A, CTAG1B, CTAG1A, STMN3, XAGE1A,
HSPD1P7, CIMIP2A, GAGE1, SAPCD2, DSCR4, HNRNPA1P56, RPL36A-HNRNPH2, MAGEA11, CEACAM21, PTMAP3, HNRNPKP4, PRAME, CFL1P2, XAGE1B, CTD-2033A16.2, LHFPL3, RP11-386G11.11, EEF1A1P33, HNRNPA1P51, DSCR8, MESTP3, HNRNPA1P2, RPL13P, RP11-124D9.1, TUFMP1,
HNRNPA1P39, XRCC6P4, CT45A2, MED15P1, HNRNPA1P30, RPL7AP58, CTAG2, EIF4A1P5, ACTG1P15, NUCLEOLIN, CXorf49, CXorf49B, HNRNPA1P64, QSOX2, GAGE12J, PSRC1, AC103563.3, HNRNPA1P65, EIF4A1P4, DSCC1, CENPO, BOLA2, MAGEA6, NGFR, RP11-193H5.2,
HORMAD1, YWHAZP2, RP11-325P15.2, HNRNPA3P14, UBE2MP1, VAX1, HNRNPA1P22, NPM1P31, HNRNPA3P3, RP11-956J14.2, TUBBP6, RPS11P7, AC004129.9, HNRNPA1P28, MED15P6, RP11-156F23.2, KLRC2, EIF2S2P2, CNOT9, HNRNPA1P18, SLC25A5P3, NAP1L4P3, EDN3, HNRNPA1P38, TRIP13,
RRM2, ENTR1, CT45A8, CCT6A, BUB3, NF1P4, BZW1P1, XRCC6P3, EIF4A1P7, NKX6-3, RP11-561N12.2, PHF19, ANP32BP1, KMT5AP1, PHB1P18, RP11-9L18.2, FSD1, NXF2, RBBP4P5, EIF4A2P4, RP11-444J21.2, PPIA, DNMT1, SETSIP, RPS3AP9,
TUBA3E, HMGB1P13, HNRNPA3P5, HNRNPA3P4, RPS3AP52, RBMXP1, HNRNPA1P52, DBF4, CT45A1, ASS1P9, RP11-669B18.1, AC073900.4, ANKRD26P1, HNRNPA1P55, RPS2P35, RP11-433A19.2, UHRF1, RPEL1, AC078899.1, MSTN, CAD, CYRIB, AC007325.3, AC023491.1, TUBBP1,
RP3-347M6.2, YBX1P6, TLL2, RP11-159H22.1, CT45A6, RP11-141P6.1, RPS2P48, CT45A5, RP11-533F5.2, RBBP4P4, HNRNPA1P13, AC073310.4, RP11-140L24.4, CNIH2, TOE1, RP11-267D19.2, DEPDC1B, NAT10, NDUFB9P2, HNRNPA3P6, KLRC3, CBX3P1, RP11-752G15.4, MAP2K1P1, EIF5AP2,
HSPD1, ATAD2, KIF2C, AC009961.2, FARSB, PSMC1P10, EEF1A1P13, TTLL4, PIMREG, RP11-402J6.3, MESTP4, AC074121.4, PRPF4, RP11-405A12.1, EIF4A1P10, NME1-NME2, MAP2K1, NOP2, NPM1P9, NOLC1, DDX31, RP11-537H15.4, DDX39A, RP11-334L9.1, SGO2,
PPIAP31, RAD51, CYP51A1P1, CENPA, PABPC1P10, SPRY2, UBE2S, KCNG3, CTD-2013N17.1, DDX56, CT45A9, YBX1P2, AC073610.5, RP3-337H4.6, AC006539.2, RP11-1012A1.7, MAGEA5P, HNRNPA1P71, CDC20, KPNB1, PPIAP29, PPP1R11P1, SNRNP40, RP4-595K12.1, NXPH1,
HNRNPA1P4, RP11-745A24.2, NBPF4, FAM171B, NF1P8, MCM7, RP11-941H19.2, RP11-419M24.5, AC103563.2, RPSAP5, HNRNPA1P9, RP11-340I6.6, GS1-21A4.2, EI24P2, PPT1, EZH2, AC109815.2, RP5-1100H13.3, EIF3B, RPL23AP63, PBX2P1, PAICSP3, DNAJA1P2, AC073464.11, P2RY11,
HSPD1P3, PRR11, CCT5, RP3-486D24.1, SLC25A5P2, HNRNPA1P23, MTND5P30, PDCD11, SLC25A5P6, HNRNPA1P32, NOP56P3, H2AC1, MYC, RP11-589F5.4, MAGEA2B, RPL37A, HSPD1P2, PTMAP2, PSMB7P1, GINS2, NDC1, TPX2, OR8G3, PPRC1, STIP1P3,
RP11-312J18.3, AL022344.2, TYMS, TCP1, RPL29P7, NCAPD2P1, GLRXP1, GTF2IP6, MTHFD2P7, RP11-815N9.2, MAGEA10, MCIDAS, HMGA1P8, RPL14P3, RPL10P5, TOP1, RP5-1106E3.1, ST13P4, RP11-452G18.1, RPL5P3, CDCA7, SETP16, BYSL, RPS2P2, XPO5
